Organism: Homo sapiens
Source: Harmonizome dataset GeneRIF Biological Term Annotations
Set type: biological term
Association: gene-biological term associations from literature-supported statements describing functions of genes
Measurement: association by literature curation

Genes (1481):
TET2, KLRB1, ERCC5, SIGMAR1, DSG3, MEG3, CTSD, CXCL1, EDNRB, YWHAB, TGM2, ERCC2, KLF5, BRCA2, OPRM1, KLK13, PML, SFRP2, CFAP251, MAPK7, MCPH1, AGAP2, DEFA5, BMF, ATF4,
CYP26B1, HIF1A, MLH1, TJP1, HIF1AN, EZR, LGALS9, SQSTM1, HSPA1A, SENP5, RPS3A, DCC, PIK3CG, CDKN2B, MAP3K3, ITGA3, TAP1, FURIN, MIR302B, BRCA1, DCUN1D5, PGF, PTPRZ1, MIRLET7B, PMS1,
TNFRSF1A, SOD1, PARP1, HDAC6, WNT4, SOX9, MMP9, MTR, CTNND2, DLL1, TRAF6, EPHX1, CTHRC1, GAL, HHATL, MC1R, ITGA5, SPP1, RUNX3, IL2, PTEN, GOLPH3, HSPB2, TMC8, ANXA2,
TRA, ATP6V1C1, LTA, MIR203A, MIRLET7A1, TNFAIP2, P4HA2, JAG1, CLDN6, TFRC, IL19, GGCT, MIR139, PBX2, HK2, MVP, IFNG, SST, BCL2L1, MAPK9, TOM1L1, GPAA1, GALR2, FOXA1, CDK2,
CLPTM1L, NEDD8, ARTN, BAG3, NIBAN1, DEFB103A, ATRAID, MIR212, STAT5B, CHRNA3, CDK14, INPP5A, CCL17, PTGS2, TMPRSS11A, AFP, CDH2, ERCC1, SMAD2, SELE, DPT, EPHB4, ARHGEF12, NOX4, SLC25A28,
DNMT3L, MKI67, MIR142, CLDN4, KRT5, CYP2C19, WASF2, RPS12, NPR1, AIFM1, CYP1A1, SPA17, MIR603, CYP2R1, BMI1, HDAC2, LTO1, RAB25, VEGFD, DMP1, MMP19, LGALS3BP, F2R, ANGPT1, SPINT2,
PHGDH, CDC25B, FHIT, IRX1, ID2, FOXE1, MRC2, GNA12, MIA, PLEC, CDKN1B, TGFBR2, MIR302A, RETREG1, HOXA9, DNMT3B, CD80, MIR574, SBF1, TFF1, GC, MIR20A, PCDH10, FLG, DLC1,
GBP1, G0S2, PRKCZ, CCR7, TACSTD2, PINX1, APC, AHR, MIR29A, FADD, NR4A1, GSTP1, AXIN1, CDC25C, CRKL, NUP88, DHRS4, UNG, AKR1C1, HOXA7, GPD1L, SIRT7, MMP14, DNMT3A, COL16A1,
DUSP1, FBXW7, MIR191, LEP, CACNA2D3, CYP1A2, ATF2, E2F1, CSPG4, IL3RA, FOXC1, HGF, FOXM1, PTPN12, PDGFD, CFAP100, CCL2, MIR124-1, GRIN2B, B2M, CHPF, RSF1, PRKCE, MCM7, GLT8D1,
EGLN1, BCAR1, BUB1B, TUSC3, HMGB1, GLI1, FAS, CD34, ACTA2, STK11, CCND3, HDAC3, DELEC1, DPYD, MIR34A, RBMS3, CASP4, IRS2, CRP, CSMD1, PON1, S100A7, GRK3, PRKD1, H2AX,
LTBP1, CTSK, RPS6KA3, BAX, PLA2G2A, SUMO1, TCF21, DMRT3, ANG, MME, BIRC2, CFTR, TFAP2A, TAPBP, ETS1, SET, ADGRG1, NUMB, ALDH1A1, CDK1, GLI2, TNC, OGG1, GLO1, XIAP,
IGFBP3, HAX1, CXCL13, IGF1R, TSC2, ZMAT3, TP53BP1, ITGB5, RAF1, PLCD1, KRT14, ETV1, HLA-DRB1, CD28, LYNX1, RBL2, GPC3, CHUK, MIR21, TAPBPL, BAD, MIR196A2, GREM1, PITX1, MIR483,
CCDC88A, BCL2, PAWR, DSPP, MTOR, MIR214, BECN1, MAL, EZH2, EVA1A, MIR519A1, GBP2, TCF7L2, CGB3, AKT1, ALDH2, UCA1, CLDN7, E2F5, NAV3, SHMT1, CTNNB1, CXCL8, MIR27B, H19,
VIM, ESR1, ST3GAL1, MMP1, IL33, USP22, CAPN10, PLAU, MIR365A, CDK4, PER1, CYP1B1, RRM2B, SPRR2G, DEF6, VCAM1, GRHL3, MIR98, CSRNP1, TPX2, SERPINB3, HYAL1, GEMIN2, SLC12A2, RIOX2,
MIR331, HDAC1, NOTCH4, ERAP1, CTBP2, MUC16, LRIG1, HOXA1, IL2RA, MIR34C, MDK, MYB, ALOX12, PTP4A3, CCL19, XPO1, HYAL3, DNASE1L1, MT1F, ABO, AHRR, AFAP1L2, SPRR1B, MTA1, PKM,
RHOB, TRPM8, MAPRE2, POLH, NEWENTRY, SPRR3, MIR27A, MIR181A2, MAPK14, MIR155, CAMK2A, NKX2-1, CLDN1, CXADR, GALNT7, TSC1, LAP3, MIR577, LZTS1, CD247, S100A2, ETS2, TGFA, PTPRC, DSE,
CHEK2, ETV5, KLRK1, SNIP1, DSG2, TKTL1, GNAT1, CFL1, ENPEP, TLR7, ETV4, EBAG9, POSTN, THBS1, STC2, MIR106A, MIR211, SMAD3, CLDN2, PRTFDC1, ALK, GSR, PRDX4, NEIL1, CTLA4,
IKBKE, CD151, MIR19A, PTMA, GDNF, MIR31, CXCL12, CDK7, IGF2R, MAP1LC3B, SERPINF2, IL13, ROS1, CHAT, HP, HSPA2, AHSG, SYF2, MMP10, SIRT1, TBK1, GGT1, MAPK3, PFN2, ABCC2,
MIR489, DNAJC9, LGALS1, SH3KBP1, BSG, YWHAE, TOP3A, PRAME, MIR218-2, ERBB4, CCN4, MAP2K4, SHH, CCR6, TMEFF2, PIAS3, SKP2, ATM, CCNH, SLC2A3, C6orf136, NKX3-1, MIR138-1, PTX3, LY6K,
IDO1, SDC2, ESR2, TNFSF12, MMP13, XRCC1, RLN2, ADAM10, ADH1B, MIR186, ARHGEF5, ING2, CALR, FOXO3, HLA-A, ADRB2, DENND2D, PHF2, MAP1LC3A, COL4A6, GADD45G, CREM, FBN2, F3, SOX6,
CA2, CD93, NDUFA10, NME1, DEFB1, TNFRSF10A, CDC6, LCN2, RTN4, HOXA13, CEACAM1, LIN28B, MIR137, TP73, TNF, COL17A1, PTP4A1, DKK3, ACTA1, ABCC3, TSPAN1, WT1, LOXL4, NES, MIR148A,
PGA3, MIR3651, KLF4, E2F3, PPP1R13L, VAV2, TP63, CD200R1, SPINK5, GATA3, SIAH2, REPS2, HSP90AA1, MIR504, MCL1, MIR205, PRRX1, BMP7, ABCG2, VEGFA, PODXL, FGF2, FSCN1, FGA, PTTG1,
MYBBP1A, CD82, CXCR2, MAPKAP1, LASP1, NEIL2, HLA-DQA1, SEMA4D, WNT1, CTSL, KNSTRN, DKK1, MIR150, MMP12, GSTT1, ATG9A, KPNB1, TGFBR1, KDR, TLR4, ASAP1, MTAP, KIF14, ING4, RAP1GAP,
DKC1, LUM, LETMD1, HOTAIR, CCNB2, TMEM97, ST6GAL1, JUNB, NDRG2, NINL, EPOR, BDNF, EP300, CXCR4, LGI1, FOLR1, DCK, FXYD5, CDKN2A, BAK1, DVL1, CHRNB4, TNK2, ATG5, AGER,
MTUS1, EPHB1, CD40LG, BAG1, IDH1, NAT2, CEACAM5, TYMP, NTRK2, GADD45A, ABCC4, ADH7, HOXD10, TRPM7, LIG1, IGF2BP3, CDK6, MMP2, PAK1, RAB37, FABP5, JUP, CST3, IFNA2, UGT1A1,
CCKBR, BCL2L14, PBX1, SELP, CFHR1, GHR, LIPH, POLB, IL24, OAZ1, EIF4G1, CHD5, RBP4, CTNND1, XRCC3, COL4A1, FLT1, MIR1297, TNFSF10, MAGEA6, SATB2, LAMA1, MAGEA12, PDGFB, VHL,
LIMS1, IFITM1, GRP, SYK, CDC7, RALA, PRDM5, JAK1, EIF5A2, EGFR, SEL1L, FABP4, CA12, CLDN5, IFI27, LIMD1, LAMB3, DOCK8, LMO4, SOD2, GAEC1, PSAP, CDC73, PTGER2, PDCD1,
TCEAL1, SERTAD1, YY1, BCL2L11, EPHA1, CTAG2, MT3, RARA, CD276, CXCL11, SELL, ANO1, TK1, PTPRO, CCNL1, MYEOV, SDC1, NEDD9, LGALS3, RHOA, GJB2, TNRC6A, MTDH, OPRK1, SLIT2,
LLGL1, BMP4, STAT1, KLK7, RASSF10, RACK1, NRP1, CKS1B, CDKN1A, CRNN, MIR518B, F2RL1, NCOA3, ADAM9, KCNH1, BMP6, MUC4, CTTN, COMT, ZFP36, CARD8, CCN2, CASP3, MAPK1, PDIA4,
TNFRSF6B, RASSF2, UMPS, SIRT5, MAD2L1, GHRL, MIR596, RXRA, FASN, FCGR3A, REG1B, SLC31A1, FANCA, KRT19, PAX8, DEFB4A, IFI16, HLA-DQB1, ACE2, CANX, MCM6, HNRNPD, PSEN1, DSG1, AKR1B10,
KRT15, GSTM3, RASSF1, FOXC2, HECA, NAE1, ELAVL1, DAB2, MIR494, SP1, KIF11, MIR10A, EPS8, CTSB, ADH1C, PDGFRA, PSCA, IFIT2, ADIPOR1, UCHL5, CDK2AP1, HDAC5, CHI3L1, GALNT3, DIRAS1,
TFAM, SERPINH1, HSPA5, DACT2, CCNB1, TRIM21, SOX3, NFE2L2, BBC3, SP3, NOTCH3, MIR125A, MIR145, BRINP3, ECRG4, TPM1, CHFR, ARF6, CCR2, PRKCQ, PIK3CA, CTNNA1, KISS1R, CDH1, KRAS,
LYPD3, S100A4, SPARC, RUNX1, LRP1B, TWIST1, LAMC1, DSP, ABCB1, MIR18A, CNR2, TBX3, SFRP5, AKR1C2, LY6D, NOTCH1, VEGFC, PRSS27, TLR5, IL10, GRPR, CCN1, NFKBIA, STOML2, HBEGF,
CYP3A4, IL6, MAPK13, PIK3CB, DPP3, RPS6, SNAI1, ROCK1, RSPO1, LAMC2, TNFSF11, SMARCA2, YBX1, ARL6IP5, POU5F1, NDUFA13, E2F6, MIR149, NKX2-8, CRK, THRB, TSPO, MIR1256, MIR143, UGT1A8,
NAPSA, MICA, SCRIB, MIR133A1, CAMP, CD47, TEP1, FAT1, UBE3A, VDR, MAGEA5P, ENAH, ZMIZ1, MET, CCL3, PAX1, NLK, CD4, EIF4E, SPINK7, GRN, SAA@, CDO1, PTK2B, LDHA,
MAML2, LIMK1, ELF3, PITX2, PPBP, HMOX1, SFN, NDRG1, CCL21, ENDOG, IL32, LAT, MKRN1, IL17A, PIN1, MCM2, ENG, NOS2, MASP1, CEP55, ALDOA, S100A11, XRCC5, S100A14, PDIA3,
CCL7, BHLHE40, SOCS6, CD99, MYC, CDC25A, CENPH, JAK2, KCNH2, NFYA, PRKCD, EDN1, EREG, IGF1, IL6ST, AP2M1, ITGAV, LYN, PRDX6, RAC1, BRF2, EPHA7, PLCE1, UHRF1, MIR184,
TERC, ULK1, GPX3, BIRC7, PTGES, MIR361, KDM5B, TIAM1, DNMT1, RARRES1, PEBP1, LDOC1, ZNF510, ITGB6, LIN28A, MIA3, CD24, GRB10, GNAI2, TGFB1, PPARA, MTBP, IRF6, FN1, MSH2,
HSPH1, MIR218-1, CD44, CTCFL, MIR200C, PTPN13, MSLN, UBE2S, CD109, SERPINE1, HRAS, YAP1, MIR29B1, FLOT1, NOTCH2, NOP53, CLDN3, SIRT6, ILK, PTPN1, KIR2DL1, IRS1, ART1, PRKCI, CHRNA5,
TXN, TRB, SELENBP1, NMT1, CEBPB, S100A8, FGFR2, ITPKC, AREG, TRIM29, ITGB3, REG1A, HCAR2, TBL1XR1, SH3GL2, SLC5A8, TP53I3, PPARD, CNTN1, KRT10, HMGA1, ATF3, MIR192, NHP2, KRT20,
RELA, RAD51C, PTPN11, OSMR, PPIAL4E, CTAG1B, ENO1, MAGEA3, PPARG, RARB, MMP21, BMP2, DLEC1, CCR1, ID1, EPCAM, CIAPIN1, CD74, HTRA1, S100A9, HSPA9, XPA, HLA-C, RHOBTB1, MIR141,
CEBPA, RBP1, FOSL1, GPR55, AKT2, LGR4, MTSS1, MST1R, HHIP, GSTA4, RFC1, PLIN1, FAP, CDKN2B-AS1, HNRNPK, WNT2, MAGEC2, OCLN, TEX10, SUFU, CTNNBIP1, DPAGT1, MIR183, ING5, ITGA6,
HDGF, BEX1, ZFX, COL7A1, TK2, SULF1, EID1, DMBT1, AGO2, TYMS, MUC1, SERPINB13, LOX, SOCS1, MAP2, GNL3, ING1, HOXA11, PTK6, MFGE8, HDAC9, NQO1, HMMR, PKP1, RAN,
IDH2, KRT17, CD9, MT1G, DAPK1, BGN, ZYX, CRYAB, ERBB2, CD274, MYOD1, NDUFAF2, WASL, FGFR3, SSB, SAMD9, KRT8, PTRH2, PSPH, TNFRSF1B, ALCAM, GIT1, KRT34, MIF, MTHFR,
ITGB4, ZIC2, RAD51, UPK1A, TYR, CDH3, APOA1, HMGA2, RAP1B, MIR193B, IL6R, PHB1, MIR375, ITGB1, IGFBP5, PIDD1, AQP5, XPC, LYPD5, DICER1, SEMA3B, EPO, KRT13, CFLAR, HADHA,
GPR39, COL1A1, TWIST2, ARG2, ADAR, ADM, FZD1, PTK2, EPHB3, TPD52L2, CADM1, GDF15, BCL6, CCNE1, NOL4, NET1, NR1I2, PPP1R9B, NPM1, DDR2, CYTL1, MIR885, EMP3, COL1A2, HLTF,
CCNA2, CYGB, SMURF2, FLT4, PTHLH, APLN, ZNF396, CD40, LGALS7B, MYH9, SOX2, IL1B, KPRP, TRPC6, TIMP1, ARG1, SAFB, AKR1C3, EGF, SIRT2, PRKCA, XRCC2, AKT3, CFH, FAM168A,
STAT3, CYP2E1, FXR1, GSTA1, CA9, MIR200B, NGF, SERPINB2, MIR29C, ADAM3A, WNT5A, TMPRSS4, IST1, MIR639, PRDM2, CBL, MAGEA1, AICDA, HOXC8, EIF4EBP1, PLAUR, ASPRV1, MIR126, TP53INP1, HSP90B1,
PPL, HES1, G3BP1, PSMB8, MIR107, SYTL2, SYP, SLC52A3, UGT2B4, CDH13, KRT4, ASPH, GRHL2, CLU, IGF2, SMO, PAFAH1B3, MDM2, HLA-B, PREP, ACE, ATP2A2, TGM3, SMAD4, IL4,
SLC7A5, STAT5A, SCGB3A1, RCAN1, PTCH1, FGFR1, CKAP5, SRC, HOXB5, DSC2, GPX1, PDCD4, HPSE, AXL, ZNF195, MDM4, MIR26A1, PTPRD, NUCKS1, MIR100, TFPI2, REL, CREBBP, GALR1, BATF2,
TNFRSF19, HOXD9, KISS1, TPP2, CD200, GPR87, LOXL2, RAPGEF1, NOG, BIRC5, SLC6A4, PSMD10, PLK1, CDX2, CARD6, CSNK2A1, PYGO2, KRT18, NBN, EMP1, SLC27A3, MIR34B, NUTM1, CCND1, DUSP6,
RECK, LGALS7, PARK7, PCNA, INHBA, TIMP3, SNAI2, TOP1, MIR138-2, TIMP2, TALDO1, PTGS1, MMP26, RHOC, NID2, SCEL, FGF1, MIR15B, HOXA10, VTCN1, PPFIA1, MIR146A, CCL26, MRGBP, DCN,
CAP1, KRT81, SPHK1, PPP1R1B, EBF3, PLCH1, KIT, CSF2, DEFB103B, TP53, HOXC6, PEBP4, KPNA2, CCL22, STMN1, CAV1, ACKR3, HOXB7, CSF3, DMRT1, PPIA, ERCC4, KRT7, CDC42, NNMT,
CHGA, RPL23, IL18, CKAP4, ZNF582, RCHY1, SOCS3, ESRRA, ZEB1, TGIF1, WIF1, ICAM1, SERPINF1, PROM1, SERPINB4, EFNB2, PIK3C2B, SLC2A1, CD226, RAB11A, COL6A1, RAP1A, NFKB1, ADAM17, FGFR4,
DNM2, SDR9C7, TLR9, CYP3A5, AGK, SGTA, HSPB1, MIR99A, ALB, BHMT, CDCA2, MIR133B, EFNB1, CCT6A, ALOX5, CA1, RB1, IL11, GPBAR1, ERBB3, PDPN, SLPI, SNCG, MIR25, RRAD,
CAT, TMPRSS11B, ACADVL, SKI, E2F2, FHL1, SMN1, NANOG, GSTM1, PIM1, MIR370, EPHA2, PGC, ROCK2, CAMSAP1, ADAM12, ITGA4, HDC, MIR1303, MAGEA2, HCAR3, PDE4DIP, MIR222, FASLG, GSTO1,
TSGA10, ALYREF, AMFR, HLA-G, COPS5, PDCD5, CBR3-AS1, AURKA, GAST, FSCN2, TERT, E2F7, MMP7, LMO3, S100A6, SKIL, MYCT1, HMGCR, MMP3, DAG1, BRAF, CAV2, LDHB, MAPK8, MGMT,
ATP2A3, CASP8, HPSE2, AQP3, MAGEA4, HES5, MIR491, JUN, MDC1, TLR3, MSN, GSTO2, PRDX1, AURKB, FOXP3, CXCL2, SLC7A11, SERPINB5, PXN, ANXA1, YES1, CRIPTO, CSNK2B, DDC, ICOS,
PKP3, SFRP1, PKD2, NGFR, MIR133A2, RRM1, BDKRB2, MIR221, CTCF, RIPK1, CCND2, ANGPT2, FOLH1, ABCC11, CSF1, DDIT4, WWOX, ENO2, ANPEP, KDM4C, VANGL1, MIR196A1, MIR181A1, HSD11B1, PPP1CA,
TOP2A, MIR338, ST14, CCAR2, MTRR, EHD2

Gene list: squamous
